# protein/peptide distribution: increased

Organism: Saccharomyces cerevisiae S288C
Source: Saccharomyces Genome Database phenotype annotations

The location(s) where the specified protein is found within the cell.

Genes whose perturbation gives this phenotype (11):
- BUD16 (putative pyridoxal kinase BUD16): null, classical genetics, Rad52-YFP foci formation PMID:17696614
- CRM1 (exportin CRM1): conditional, classical genetics, increased nucleolar localization of Mob1 PMID:33481703
- MTW1 (MIND complex subunit MTW1): conditional, classical genetics, elevated temperature (35°C), class I mutant; proportion of isogenic telophase cells with Ace2p localizing in daughter nuclei (asy PMID:32878900
- ECM33 (Ecm33p): null, homozygous diploid, Disruption of gene ECM33 in strain EC1118 resulted in increased distribution of chitin across cell w PMID:34355770
- ESC2 (Esc2p): null, classical genetics, slight increase in spontaneous foci formation PMID:18757937
- TPN1 (Tpn1p): null, classical genetics, Rad52-YFP foci formation PMID:17696614
- MOB1 (Mob1p): activation, classical genetics, increased nucleolar localization during anaphase PMID:33481703
- MEC1 (protein kinase MEC1): reduction of function, classical genetics, In WT cells, Htt103Qp mostly diffuse; in mec1-4 cells, Htt103Qp forms aggregates PMID:30130531
- CDC15 (serine/threonine protein kinase CDC15): overexpression, classical genetics, SPB localization and kinase activity not restricted to anaphase; seen throughout cell cycle PMID:33481703
- RRM3 (DNA helicase): null, classical genetics, slight increase in spontaneous foci formation PMID:18757937
- TEN1 (Ten1p): conditional, classical genetics, nocodazole arrested in G2/M | elevated temperature (36°C), increased foci formation due to single stranded telomeric DNA; also noted at permissive temperature PMID:19752213

Further genes annotated to more specific terms (1):
- DOT1 (histone methyltransferase DOT1)

Child terms with annotated genes: protein/peptide distribution: increased (methyl methanesulfonate) (1)
